Gene list: ubiquinone biosynthetic process (GO:0006744)
Species: Caenorhabditis elegans
Database: WormEnrichr library GO Biological Process AutoRIF
Set type: genes linked to the term through PubMed papers that mention both

Genes (24):
aak-2, atp-2, CYTB, daf-12, daf-16, daf-2, hif-1, hmgs-1, isp-1, K07C5.2, let-721, mev-1, nuaf-1, nuaf-3, nuo-1, nuo-3, nuo-6, oxi-1, pha-4, pyr-1, sdhb-1, sir-2.1, skn-1, ulp-4
